microRNA set: Nef mediated downregulation of MHC class I complex cell surface expression
Species: Homo sapiens
Database: miEAA, miRPathDB Reactome mature

microRNAs (6):
- hsa-miR-379-3p
- hsa-miR-4524a-3p
- hsa-miR-411-3p
- hsa-miR-2681-5p
- hsa-miR-1-3p
- hsa-miR-96-3p
